GO term: N-acetylglucosamine catabolic process
Species: Bos taurus
Database: Gene Ontology annotations
Description: The chemical reactions and pathways resulting in the breakdown of N-acetylglucosamine. The D isomer is a common structural unit of glycoproteins in plants, bacteria and animals; it is often the terminal sugar of an oligosaccharide group of a glycoprotein.
Identifier: GO:0006046
Synonyms: N-acetylglucosamine breakdown; N-acetylglucosamine catabolism; N-acetylglucosamine degradation
Parent terms: is a N-acetylglucosamine metabolic process; is a glucosamine-containing compound catabolic process
Aspect: biological process
Evidence codes: IBA biological aspect of ancestor

Genes annotated directly (3):
- AMDHD2 (amidohydrolase domain containing 2): involved in, IBA
- GNPDA1 (glucosamine-6-phosphate deaminase 1): involved in, IBA
- GNPDA2 (glucosamine-6-phosphate deaminase 2): involved in, IBA
